Organism: Homo sapiens
Source: Enrichr library Rummagene kinases
Set type: gene sets mined from supplementary tables of open-access papers
Resource: https://rummagene.com/

Genes (29):
PMCHL2, ASPH, DPY19L4, INSR, PMCHL1, SMARCA5, TUBGCP4, OR10H4, HSPB7, CACNA1F, CKLF, GRWD1, RFC5, ZNF318, LUC7L2, GNL3, STAT2, PSPC1, CYP51A1, NCALD, SON, FGF2, CDH2, SDCBP, OR10H3,
PMCH, NOP2, ENTPD7, MATN1

Gene list: PMC5045879-peerj-04-2478-s010.docx-0-AKT3 AKT3
Study: PMC5045879
